Organism: Homo sapiens
Source: Gene Ontology annotations
Aspect: biological process
Evidence codes: IBA biological aspect of ancestor; IDA direct assay; IEA electronic annotation; IMP mutant phenotype; ISS sequence or structural similarity

Genes annotated directly (8):
- AQP4 (aquaporin 4): involved in, IMP PMID:37143309; ISS; IEA
- SCTR (secretin receptor): involved in, ISS
- AQP12A (aquaporin 12A): involved in, IBA
- AQP11 (aquaporin 11): involved in, IMP PMID:24845055; IDA PMID:24918044; ISS; IBA; 1 more
- AQP1 (aquaporin 1 (Colton blood group)): involved in, IDA PMID:21251984
- AQP12B (aquaporin 12B): involved in, IBA
- SCT (secretin): involved in, ISS; IEA
- CLN3 (CLN3 lysosomal/endosomal transmembrane protein, battenin): involved in, ISS; IEA

GO term: intracellular water homeostasis
A homeostatic process involved in the maintenance of a steady state level of water within a cell.
Identifier: GO:0009992
Synonyms: cellular water homeostasis
Parent terms: is a cell volume homeostasis; is a intracellular chemical homeostasis
